Organism: Mus musculus
Source: Gene Ontology annotations
Aspect: biological process
Evidence codes: IEA electronic annotation; ISO sequence orthology

Genes annotated directly (4):
- Prl (prolactin): involved in, ISO
- Il23r (interleukin 23 receptor): involved in, IEA
- Rela (Rela proto-oncogene, NFKB subunit): involved in, IEA; ISO
- Prlr (prolactin receptor): involved in, IEA

GO term: prolactin signaling pathway
The series of molecular signals initiated by the binding of the peptide hormone prolactin to its receptor on the surface of a target cell, and ending with the regulation of a downstream cellular process, e.g. transcription.
Identifier: GO:0038161
Synonyms: PRL signaling pathway; prolactin-mediated signaling pathway
Parent terms: is a hormone-mediated signaling pathway; is a cytokine-mediated signaling pathway
